Organism: Homo sapiens
Source: Enrichr library Virus-Host PPI P-HIPSTer 2020
Set type: human proteins that interact, or are predicted to interact, with a virus or viral protein
Resource: http://phipster.org/

Genes (241):
MSN, MXRA8, PLEKHH3, H2AC4, RASA1, PEX5, AHI1, Q66K37, ARHGEF26, ASAP2, STAT3, ICOS, SH3KBP1, ITSN2, CD2AP, ARHGEF38, DST, MACROH2A2, SORBS1, SH3TC1, PSME3, RPS6KC1, ESR1, CD8B, MACROH2A1,
TP53BP2, SH3GL1, H2AC14, FGB, APLP1, EZR, ABL1, SRC, EFS, MAPK8IP2, CTNNB1, PACSIN3, SFN, ARHGAP4, YWHAQ, ARHGAP10, SUMO2, DNMT3A, SCN3B, FYN, EVPL, RIMBP3B, ARHGAP12, ERICH2, BAIAP2L1,
PSTPIP1, SRGAP2, PRMT2, BCAR1, VARS1, CUL9, ARHGAP27, STAT1, SIN3A, DDB1, UBASH3B, RPS6KL1, MAP3K9, MSH6, H2AZ2, NCF4, PLS3, SH3YL1, ARHGEF9, PIK3R1, CALM1, NPHP3, WDFY1, PDCD1, ARHGEF7,
ULK3, ARHGEF6, SPTBN5, CSK, CDC23, B2M, VCAM1, ATM, YWHAE, SETDB1, GRAPL, SORBS3, MIA, ITGA4, AMPH, VAV2, CASK, VAV1, MPP7, ASAP1, ARHGEF37, PLCB4, H2BC3, H4C1, NEDD9,
DSP, PLCG2, SH2B1, EPS8L3, BAG3, ERBB2, SH3GL2, CRKL, CYGB, YWHAH, TOM1L2, DBNL, DUSP5, NGEF, SH3GLB1, SGTA, VPS4A, H2AC18, DOCK3, PLEC, PLCG1, ARHGEF19, HSPA5, UBD, YWHAG,
H2AC11, VAV3, CRK, TLN1, SIGLEC15, SHANK3, MBD5, FTH1, H2BW1, SRMS, PRPF6, H2AC12, MGST3, SORBS2, TJP1, STIP1, PACSIN1, H2BC21, LRATD1, SCN2B, H2AC20, DMD, DLG1, MACF1, STAT5B,
VPREB3, IFIT1B, ITK, YWHAZ, APP, LYN, KALRN, ARHGAP33, OTOR, MIA2, PXN, GEMIN7, PIK3R3, MTA1, GRIN1, JAML, ARHGEF4, TJP2, H2AC7, TNRC18, CTTN, SH3GL3, GRB2, CACNB4, FNBP1,
SPATA13, SH3PXD2B, LCK, MTSS2, NCF1B, PKM, ITSN1, SH3BP4, NCK2, RAD23B, VSTM4, TDRKH, BTK, FYB1, TNK2, CACNB3, BAIAP2L2, MPZL1, EGFR, ANXA6, ARHGAP32, NCAN, PWWP3B, ERBB3, HCK,
ABI1, TRIP10, STAM, NCF1C, CACNB2, NCK1, DLG3, NCKIPSD, YES1, BAIAP2, MIA3, YWHAB, VSTM2B, BIN1, RIMBP3, SPTAN1, STAT5A, STAC2, TDRD1, STAM2, EP300, GSK3B, UBC, SH3RF3, FN1,
NPM1, MAP3K10, ALB, SPTA1, BRCA1, RIMBP2, H2AX, TNFRSF1A, PIK3R2, ABL2, MPZL3, MTA2, PRAM1, HSPA8, TDRD3, RERE

Set: Mumps virus phoshoprotein (gene: V/P)
